Organism: Canis lupus familiaris
Source: Gene Ontology annotations
Aspect: molecular function
Evidence codes: IBA biological aspect of ancestor; IEA electronic annotation

Genes annotated directly (3):
- POLD4: contributes to, IBA | enables, IEA
- A0A8I3PSC0: contributes to, IBA | enables, IEA
- POLD3: contributes to, IBA | enables, IEA

Genes annotated directly: enables, IEA (58):
A0A8I3NV24, A0A8I3RXJ6, A0A8I3N1F7, TERT, A0A8I3S056, A0A8I3N1G2, A0A8I3RVL9, A0A8I3PCD0, A0A8I3PM04, A0A8I3NR59, A0A8I3S9J4, A0A8I3PUD8, A0A8I3PND9, A0A8I3NYA5, A0A8I3MNZ0, A0A8I3QY77, A0A8I3PGY0, A0A8I3P9X6, A0A8I3N826, A0A8I3PEE9, A0A8I3PU77, A0A8I3NAD0, A0A8I3ND54, A0A8I3PE16, A0A8I3RTI6,
A0A8I3MRN0, POLG2, A0A8I3NQC2, A0A8I3PT40, A0A8I3Q0V8, A0A8I3PCM6, A0A8I3MCM3, A0A8I3P5K7, A0A8I3QZC7, A0A8I3S5F9, DNTT, A0A8I3MXU3, A0A8I3MQY8, A0A8I3MAX1, A0A8I3NA25, A0A8I3MM17, A0A8I3RP06, A0A8I3RSZ0, A0A8I3S3Z8, PRIMPOL, A0A8I3PKK5, POLQ, A0A8I3MRU3, A0A8I3RRJ0, A0A8I3NC32,
A0A8I3QJH4, A0A8I3PN30, A0A8I3RTS3, A0A8I3MH18, A0A8I3RXR6, A0A8I3Q9P7, A0A8I3QJ55, A0A8I3NWX3

Genes annotated directly: enables, IEA; IBA (12):
- POLA1
- POLB
- POLE
- POLG
- POLH
- POLI
- POLK
- POLL
- POLM
- POLN
- REV1
- REV3L

GO term: DNA-directed DNA polymerase activity
Catalysis of the reaction: deoxynucleoside triphosphate + DNA(n) = diphosphate + DNA(n+1); DNA-template-directed extension of the 3'-end of a DNA strand by one nucleotide at a time.
Identifier: GO:0003887
Parent terms: is a DNA polymerase activity
